Gene set: regulation of neuron differentiation (GO:0045664)
Species: Caenorhabditis elegans
Database: WormEnrichr library GO Biological Process GeneRIF Predicted zscore
Set type: genes predicted for the term from their co-expression with genes already linked to it

Genes (200):
aat-3, acy-1, aex-3, agr-1, ajm-1, alg-1, alr-1, anoh-2, apa-2, apl-1, arrd-4, ast-1, atgp-1, attf-4, B0198.3, bam-2, bug-1, C02B10.3, C05E11.3, C11E4.6, C14A11.2, C16H3.3, C29H12.6, C35E7.4, cbp-1,
cdh-3, cdh-9, ced-11, ceh-20, ceh-6, cest-19, cfi-1, chd-7, che-12, che-2, che-3, chts-1, cls-3, cmk-1, cpna-5, crb-1, ctbp-1, cutl-26, daf-19, daf-3, ddr-1, ddr-2, dep-1, dex-1, dgk-1,
dgn-1, din-1, dip-2, dlg-1, dpy-21, dsh-1, dys-1, ebax-1, egl-30, egl-46, eri-12, exc-7, F07A5.4, F10E7.9, F10G8.8, F11D5.1, F14B4.1, F20C5.6, F25F8.1, F26F12.3, F28E10.1, F33G12.6, F38B6.6, F46H5.4, F47G4.4,
F52G3.1, F53B3.5, F54C8.6, F54E4.3, F57A8.1, fln-2, fmi-1, fmil-1, frm-3, gogo-1, gpb-1, grdn-1, hbl-1, hlb-1, hst-3.2, igcm-3, inx-1, jac-1, jip-1, jmjd-3.1, jnk-1, jph-1, K05F1.6, K09F5.6, kal-1,
klc-2, lad-2, ldb-1, let-526, lgl-1, lin-17, lin-59, lntl-1, lrch-1, lron-11, mab-20, madd-2, madd-4, magi-1, mapk-15, max-1, mec-8, mig-10, mig-15, miz-1, myrf-2, nab-1, ncam-1, ncx-3, nlr-1,
nrx-1, nsy-1, pag-3, pha-4, plx-2, ptp-1, ptp-3, ptrg-1, R03H10.2, rgs-6, rhgf-1, rig-1, rig-3, rpm-1, rrc-1, rsf-1, sad-1, sax-3, scd-1, sdn-1, set-19, shn-1, slo-1, sma-9, spc-1,
sup-12, sup-37, syd-1, syd-2, syd-9, syg-1, syg-2, T28D6.4, tag-278, tbx-2, ten-1, toca-1, ttx-1, ttyh-1, twf-2, unc-1, unc-10, unc-115, unc-14, unc-18, unc-2, unc-3, unc-36, unc-41, unc-44,
unc-5, unc-53, unc-6, unc-70, unc-73, unc-79, unc-83, unc-86, vab-15, vab-3, W03G11.4, W06H8.6, Y39G10AR.11, Y43F8C.3, Y54G2A.26, Y64G10A.7, Y67D8C.9, Y73F8A.5, Y97E10AR.1, zag-1, zfh-2, zfp-1, ZK265.7, ZK287.1, zoo-1
